# beta-catenin-TCF complex

Organism: Homo sapiens
Source: Harmonizome dataset GO Cellular Component Annotations 2023
Set type: cellular component
Association: gene-cellular component associations from curated gene annotations
Measurement: association by literature curation

Genes (13):
BCL9, BCL9L, CTNNB1, LDB1, LEF1, PYGO2, TCF4, TCF7, TCF7L1, TCF7L2, TLE1, TLE3, TLE4

Link: http://amigo.geneontology.org/amigo/term/GO:1990907
